TFDP3 (transcription factor Dp family member 3)
Homo sapiens, ChEA3 tissue library, other lower GI

Content: genes co-expressed with the factor in samples of this tissue

Co-expressed genes (300):
TXNP3 AL353997.11 IFNA12P OR6C73P CH17-60O17.6 RP11-118G23.4 RP11-2G1.2 MTCO1P43 OR10J8P SDR42E1P3 RP11-357J22.1 RP11-629P16.1 RP13-60P5.2 TRIM51DP RAB28P3 RAB9BP1 SAPCD2P2 RP11-552J9.11 MTND4LP26 RP11-504E21.1 LSP1P1 RP11-183C12.1 RP11-126M14.1 OR11G1P TMEM183AP1
TRAV7 AC074338.5 SUMO2P12 RP11-405P11.1 ELL2P4 RPEP5 SERPINB8P1 XXYAC-YM21GA2.1 MSRB1P1 CTC-360J11.5 RP11-536C10.13 AL591704.7 RP3-431C21.1 MTND4P8 UBTFL10 RP11-864N7.1 RP11-21G20.4 RP11-317O24.3 RP11-568J23.7 RP11-88I21.1 XXBAC-B33L19.10 AC010184.1 RPL32P28 HSPA8P13 IGKV3OR22-2
OR4A11P OSBPL9P3 RP11-1072N2.4 RP11-593P24.4 RP11-5P18.3 VN2R9P WBP1LP4 UBFD1P1 AC009491.2 RP11-757O6.4 OR5BC1P AC092601.1 MRM3P1 RP11-355I22.8 RP3-358H7.1 HIGD1AP3 RP11-478H13.4 RP11-164C12.1 CLDN25 RP11-362M19.1 SEPTIN2P1 RPL13AP RP11-370I10.4 RP11-505O17.1 RPL12P34
YY1P2 AC006328.9 HSFY4P MAGEB18 OR2AP1 RBMY2HP RP11-589F4.2 RP11-719L21.1 VN1R65P MTND1P30 AC004987.10 CDK2AP2P3 CYCSP17 CYP2C59P RP11-359P18.2 RP11-651J20.1 RSL24D1P4 TOMM22P3 RP11-781P14.3 RP11-272J7.6 NUTF2P4 CTD-2132H18.5 CTD-2651C21.3 OR5BN1P AC004129.7
RP11-386B1.1 AC009477.7 AC009500.2 AC018880.1 ARAFP3 BCAS2P3 BOLA3P2 C1QL1P1 CBX1P5 CTB-10G5.1 CTD-3187F8.12 FTLP18 KRTAP13-5P KRTAP20-1 LELP1 MAGEB6B MORF4L1P6 MTND5P41 NMS NTF6B OR10AF1P OR12D1 OR1M4P OR4A16 OR4A45P
OR4K12P OR4K3 OR4K4P OR5M1 OR6C7P OR7C2 PCNPP2 PGBD4P4 PSMB7P1 RP1-52J10.9 RP11-1109M24.15 RP11-113D6.3 RP11-162D9.1 RP11-204E4.4 RP11-286H14.2 RP11-323C15.1 RP11-38O14.6 RP11-419N10.6 RP11-463J7.3 RP11-496I2.4 RP11-521P1.1 RP11-56P9.4 RP11-712C7.2 RP11-81B23.1 RP11-93B21.1
RP13-177J6.4 RP4-657M3.2 RP4-800O15.3 RP5-1014O16.1 RPS27P5 TBC1D3P7 TP53TG3HP UBE2V1P12 VN1R69P VN1R70P VN1R79P VN1R32P CTD-2396E7.7 MTND2P20 RP4-552O12.1 AC010731.4 KRTAP4-2 OR52E1 RP11-313I2.10 TRIM60P16 NDUFA5P12 TRIM77 KRT18P46 VN1R33P RANP7
SNRPGP11 AC114783.1 RP11-20I6.1 HIGD1AP12 RP11-598D12.5 ZNF736P10Y AC083760.1 SDR42E1P1 HSPA8P20 CDCA4P2 IQCF4P OR3B1P RP11-713C19.1 OR5M14P RP1-90J4.3 RP11-1217F2.18 RP11-163O19.16 ABC12-47043100G14.2 ABC8-43014700C16.1 ABC9-43961700F1.1 ABHD17AP7 AC004074.4 AC004866.1 AC004911.2 AC005042.1
AC005176.3 AC005626.3 AC006070.12 AC006133.3 AC006335.10 AC006335.6 AC006366.3 AC006499.9 AC006548.26 AC006989.2 AC007274.2 AC007274.5 AC007322.1 AC007322.3 AC007322.5 AC007322.7 AC007742.3 AC007967.3 AC008173.1 AC008622.1 AC008641.1 AC008746.9 AC008984.5 AC009121.1 AC009161.1
LINC03052 AC009237.4 AC009237.6 AC009480.4 AC009491.1 AC009892.2 AC009945.4 AC009947.2 AC009947.5 AC009969.1 AC010086.5 AC010141.4 AC010141.6 AC010141.8 AC010154.2 AC010468.3 AC010518.2 AC010518.3 AC011233.2 AC011380.1 AC012078.2 AC012363.1 AC013403.13 AC013442.1 AC015818.6
AC016734.1 AC017019.1 AC017080.1 AC018880.2 AC018892.8 AC018902.1 AC022210.1 AC023274.4 AC026449.1 AC027124.3 AC037482.2 AC053503.2 AC055866.1 AC063956.1 AC063956.2 AC069157.1 AC069499.1 AC073130.2 AC073143.1 AC073987.2 AC074033.1 AC078974.2 AC079150.2 AC079907.1 AC083939.1
AC087499.8 AC087651.2 AC090955.5 AC091304.1 AC092578.1 AC097463.2 AC097499.2 AC098784.1 AC103563.3 AC103563.6 AC104581.1 AC105009.1 AC105443.2 AC106883.1 AC107399.1 AC109638.1 AC112719.1 AC114755.2 AC114814.2 AC126407.1 AC127391.3 AC133104.2 AC136352.1 AC137675.1 AC139712.1
